# CTPase activity

Organism: Sus scrofa
Source: Gene Ontology annotations
Aspect: molecular function
Evidence codes: IEA electronic annotation; ISS sequence or structural similarity

Catalysis of the reaction: CTP + H2O = CDP + H+ + phosphate. May or may not be coupled to another reaction.

Genes annotated directly (1):
- ENTPD1 (ectonucleoside triphosphate diphosphohydrolase 1): enables, ISS; IEA

Genes annotated directly: enables, IEA (4):
ABCE1 DDX3X ENTPD4 ENTPD7

Identifier: GO:0043273
Synonyms: cytidine triphosphatase activity
Parent terms: is a ribonucleoside triphosphate phosphatase activity
